N-glycan processing to lysosome
Xenopus tropicalis, Gene Ontology annotations

The modification of high-mannose N-glycans by UDP-N-acetylglucosamine-lysosomal-enzyme N-acetylglucosaminephosphotransferase and the subsequent removal of the N-acetylglucosamine residues yielding mannose-6-P that occurs in the ER-Golgi apparatus to N-glycans destined for the lysosome.

Identifier: GO:0016256
Parent terms: is a N-glycan processing; part of protein targeting to lysosome
Aspect: biological process
Evidence codes: IBA biological aspect of ancestor

Genes annotated directly (1):
- gnptab (N-acetylglucosamine-1-phosphate transferase subunits alpha and beta): involved in, IBA
